Organism: Mus musculus
Source: Enrichr library MGI Mammalian Phenotype Level 4 2024
Set type: genes associated with a phenotype
Resource: http://www.informatics.jax.org/

Genes (21):
- Brd2 (bromodomain containing 2)
- Chrd (chordin)
- Chtop (chromatin target of PRMT1)
- Cmip (c-Maf inducing protein)
- Col4a2 (collagen, type IV, alpha 2)
- Eya1 (EYA transcriptional coactivator and phosphatase 1)
- Fbln1 (fibulin 1)
- Gbx2 (gastrulation brain homeobox 2)
- H13 (histocompatibility 13)
- Hoxa1 (homeobox A1)
- Kat6a (K(lysine) acetyltransferase 6A)
- Tbx1 (T-box 1)
- Myo9a (myosin IXa)
- Nsun2 (NOL1/NOP2/Sun domain family member 2)
- Pax3 (paired box 3)
- Prmt7 (protein arginine N-methyltransferase 7)
- Rala (Ras like proto-oncogene A)
- Sec24b (SEC24 homolog B, COPII coat complex component)
- Tcf7l2 (transcription factor 7 like 2, T cell specific, HMG box)
- Tfap2a (transcription factor AP-2, alpha)
- Vegfa (vascular endothelial growth factor A)

Gene list: Retroesophageal Right Subclavian Artery MP:0004160
